Regulator (lncRNA or gene): GHRL (ghrelin and obestatin prepropeptide)
Species: Homo sapiens
Database: LncTarD

Positively regulated targets (1):
- H19 (H19 imprinted maternally expressed transcript): Myocardial injury, transcriptional regulation, apoptosis process(-);cell injury(-);inflammatory response(-); PMID 32084395
